Nilotinib
Homo sapiens, Harmonizome dataset HMDB Metabolites of Enzymes

Link: http://www.hmdb.ca/metabolites/HMDB15595
Set type: metabolite
Association: protein-metabolite associations by manual literature curation
Measurement: association by literature curation

Genes (10):
ABCB1, ABCG2, ABL1, CYP2B6, CYP2C8, CYP2C9, CYP2D6, CYP3A4, KIT, UGT1A1
